Relations of Homo sapiens BLOC1S5-TXNDC5 in curated interaction databases, through Pathway Commons

BLOC1S5-TXNDC5 interacts with JMJD8 (BioGRID) [PMID 33961781]; KLHL26 (BioGRID) [PMID 33961781]; PHYHD1 (BioGRID) [PMID 33961781]; SPTB (BioGRID) [PMID 33961781]; VRK3 (BioGRID) [PMID 33961781]; WDR59 (BioGRID) [PMID 33961781].